Organism: Bos taurus
Source: Gene Ontology annotations
Aspect: biological process
Evidence codes: IBA biological aspect of ancestor; IEA electronic annotation

Genes annotated directly (3):
- DAG1 (dystroglycan 1): involved in, IEA
- EFHC2 (EF-hand domain containing 2): involved in, IBA
- LRP4 (LDL receptor related protein 4): involved in, IEA

GO term: synaptic assembly at neuromuscular junction
The assembly of a synapse at a neuromuscular junction.
Identifier: GO:0051124
Parent terms: is a synapse assembly; is a neuromuscular junction development; is a developmental growth
